Organism: Caenorhabditis elegans
Source: Alliance of Genome Resources disease annotations
Evidence codes: IEA electronic annotation

Associated genes (2):
- F53H4.6 (DNA repair and recombination protein RAD54-like): implicated via orthology, IEA based on ERCC6 (Hsa)
- csb-1 (DNA repair and recombination protein RAD54-like): implicated via orthology, IEA based on ERCC6 (Hsa)

Disease: primary ovarian insufficiency 11
A primary ovarian insufficiency that is characterized by secondary amenorrhea and hypergonadotropic ovarian insufficiency, with elevated serum follicle-stimulating hormone levels before age 40 years and that has material basis in heterozygous mutation in the ERCC6 gene on chromosome 10q11.
Identifier: DOID:0080868
Synonyms: POF11; premature ovarian failure 11
Parent terms: is a autosomal dominant disease; is a primary ovarian insufficiency
